# Alternating hemiplegia of childhood

Organism: Homo sapiens
Source: Enrichr library Rare Diseases GeneRIF Gene Lists
Set type: genes associated with a disease
Resource: https://www.ncbi.nlm.nih.gov/gene/about-generif

Genes (13):
ADCY5, ANK2, ATP1A1, ATP1A2, ATP1A3, CACNA1A, CALCA, CAV1, MMP9, PRRT2, SLC2A1, SNCA, TAC1
